positive regulation of urine volume
Macaca mulatta, Gene Ontology annotations

Any process that increases the amount of urine excreted from the body over a unit of time.

Identifier: GO:0035810
Synonyms: elevation of urinary volume; increase in urine flow
Parent terms: is a regulation of urine volume
Aspect: biological process
Evidence codes: IEA electronic annotation; ISS sequence or structural similarity

Genes annotated directly (3):
- INPP5K (inositol polyphosphate-5-phosphatase K): involved in, IEA
- HAS2 (hyaluronan synthase 2): involved in, ISS
- HYAL2 (hyaluronidase 2): involved in, ISS
